GOBP_2_DEOXYRIBONUCLEOSIDE_CATABOLIC_PROCESS
Mus musculus, MSigDB 2026.2.Mm, GO biological process

2'-deoxyribonucleoside catabolic process

Exact source: GO:0046121

Members (10):
- Dpyd (dihydropyrimidine dehydrogenase)
- Uox (urate oxidase)
- Pnp (purine-nucleoside phosphorylase)
- Urah (urate (5-hydroxyiso-) hydrolase)
- Urad (ureidoimidazoline (2-oxo-4-hydroxy-4-carboxy-5) decarboxylase)
- Dera (deoxyribose-phosphate aldolase)
- Gda (guanine deaminase)
- Cda (cytidine deaminase)
- Xdh (xanthine dehydrogenase)
- Ada (adenosine deaminase)
